Organism: Homo sapiens
Source: Enrichr library HuBMAP ASCTplusB augmented 2022
Set type: marker genes of a cell type
Resource: https://hubmapconsortium.github.io/ccf-asct-reporter/

Genes (102):
- VSIG4 (V-set and immunoglobulin domain containing 4)
- CTSH (cathepsin H)
- SIGLEC9 (sialic acid binding Ig like lectin 9)
- DSC2 (desmocollin 2)
- DOCK5 (dedicator of cytokinesis 5)
- C1QA (complement C1q A chain)
- RASSF4 (Ras association domain family member 4)
- MS4A6A (membrane spanning 4-domains A6A)
- PLBD1 (phospholipase B domain containing 1)
- S100A11 (S100 calcium binding protein A11)
- NECTIN2 (nectin cell adhesion molecule 2)
- LRRK2 (leucine rich repeat kinase 2)
- PDE2A (phosphodiesterase 2A)
- TIMP1 (TIMP metallopeptidase inhibitor 1)
- LRP1 (LDL receptor related protein 1)
- MARCO (macrophage receptor with collagenous structure)
- ITGAX (integrin subunit alpha X)
- LILRB3 (leukocyte immunoglobulin like receptor B3)
- MS4A4A (membrane spanning 4-domains A4A)
- ABCC3 (ATP binding cassette subfamily C member 3)
- ADAP2 (ArfGAP with dual PH domains 2)
- SMPDL3A (sphingomyelin phosphodiesterase acid like 3A)
- P2RY13 (purinergic receptor P2Y13)
- TGFBI (transforming growth factor beta induced)
- MRAS (muscle RAS oncogene homolog)
- HYAL2 (hyaluronidase 2)
- CD5L (CD5 molecule like)
- IGHA1 (immunoglobulin heavy constant alpha 1)
- TLR2 (toll like receptor 2)
- HAVCR2 (hepatitis A virus cellular receptor 2)
- FPR1 (formyl peptide receptor 1)
- SRGAP2 (SLIT-ROBO Rho GTPase activating protein 2)
- CD14 (CD14 molecule)
- DAB2 (DAB adaptor protein 2)
- RHOC (ras homolog family member C)
- SERPINA1 (serpin family A member 1)
- CD163 (CD163 molecule)
- CLEC12A (C-type lectin domain family 12 member A)
- TLR4 (toll like receptor 4)
- PDK4 (pyruvate dehydrogenase kinase 4)
- FPR2 (formyl peptide receptor 2)
- DYSF (dysferlin)
- ADM (adrenomedullin)
- LILRB2 (leukocyte immunoglobulin like receptor B2)
- LILRB1 (leukocyte immunoglobulin like receptor B1)
- THEMIS2 (thymocyte selection associated family member 2)
- PTAFR (platelet activating factor receptor)
- VNN1 (vanin 1)
- BHLHE40 (basic helix-loop-helix family member e40)
- CFP (complement factor properdin)
- EPB41L3 (erythrocyte membrane protein band 4.1 like 3)
- CREB5 (cAMP responsive element binding protein 5)
- FCGR2C (Fc gamma receptor IIc (gene/pseudogene))
- CD36 (CD36 molecule (CD36 blood group))
- CFD (complement factor D)
- S100A9 (S100 calcium binding protein A9)
- OSCAR (osteoclast associated Ig-like receptor)
- IGHG1 (immunoglobulin heavy constant gamma 1 (G1m marker))
- C2 (complement C2)
- MAFB (MAF bZIP transcription factor B)
- GASK1B (golgi associated kinase 1B)
- HMOX1 (heme oxygenase 1)
- SLFN12 (schlafen family member 12)
- PLOD1 (procollagen-lysine,2-oxoglutarate 5-dioxygenase 1)
- ADAMTS2 (ADAM metallopeptidase with thrombospondin type 1 motif 2)
- SAMD9L (sterile alpha motif domain containing 9 like)
- LILRA6 (leukocyte immunoglobulin like receptor A6)
- NACC2 (NACC family member 2)
- HK3 (hexokinase 3)
- VCAM1 (vascular cell adhesion molecule 1)
- TMCC3 (transmembrane and coiled-coil domain family 3)
- TMTC1 (transmembrane O-mannosyltransferase targeting cadherins 1)
- NFAM1 (NFAT activating protein with ITAM motif 1)
- SLCO2B1 (solute carrier organic anion transporter family member 2B1)
- TLR8 (toll like receptor 8)
- CEBPD (CCAAT enhancer binding protein delta)
- P2RY6 (pyrimidinergic receptor P2Y6)
- MS4A7 (membrane spanning 4-domains A7)
- S100A8 (S100 calcium binding protein A8)
- IGKC (immunoglobulin kappa constant)
- LST1 (leukocyte specific transcript 1)
- HNMT (histamine N-methyltransferase)
- C1QC (complement C1q C chain)
- CMKLR1 (chemerin chemokine-like receptor 1)
- THBD (thrombomodulin)
- C5AR1 (complement C5a receptor 1)
- PLBD2 (phospholipase B domain containing 2)
- FCGR1A (Fc gamma receptor Ia)
- CSF1R (colony stimulating factor 1 receptor)
- LILRB5 (leukocyte immunoglobulin like receptor B5)
- FCN1 (ficolin 1)
- FCGR3B (Fc gamma receptor IIIb)
- SIRPB2 (signal regulatory protein beta 2)
- CST3 (cystatin C)
- HCK (HCK proto-oncogene, Src family tyrosine kinase)
- SAMHD1 (SAM and HD domain containing deoxynucleoside triphosphate triphosphohydrolase 1)
- PROK2 (prokineticin 2)
- FCER1G (Fc epsilon receptor Ig)
- FCGR3A (Fc gamma receptor IIIa)
- GPX3 (glutathione peroxidase 3)
- C1QB (complement C1q B chain)
- S100A12 (S100 calcium binding protein A12)

Gene list: Monocyte-Derived DC - Spleen
